Organism: Mus musculus
Source: miEAA, miRTarBase mature

microRNAs (2):
mmu-miR-1a-3p, mmu-miR-363-3p

microRNA set: Hand2
